# resistance to chemicals: increased (voriconazole)

Organism: Candida albicans SC5314
Source: Candida Genome Database phenotype annotations

Genes whose perturbation gives this phenotype (7):
- REP1 (Rep1p): null, homozygous diploid, classical genetics PMID:19527793
- QDR1 (multidrug transporter): null, homozygous diploid, classical genetics PMID:35671978
- QDR3 (Qdr3p): null, homozygous diploid, classical genetics PMID:35671978
- QDR2 (Qdr2p): null, homozygous diploid, classical genetics PMID:35671978
- ERG11 (sterol 14-demethylase): gain of function, unknown ploidy, classical genetics PMID:34370582
- TOP2 (DNA topoisomerase 2): null, homozygous diploid, classical genetics PMID:20223895
- ROA1 (Roa1p): null, homozygous diploid, classical genetics PMID:26975389

Parent terms: is a resistance to chemicals: increased
